Organism: Homo sapiens
Source: Harmonizome dataset PFOCR Pathway Figure Associations 2024
Set type: pathway
Association: protein-pathway associations extracted from figures in published literature
Measurement: association by literature curation

Genes (12):
- MTOR (mechanistic target of rapamycin kinase)
- RET (ret proto-oncogene)
- CCND1 (cyclin D1)
- PTEN (phosphatase and tensin homolog)
- APC (APC regulator of Wnt signaling pathway)
- PORCN (porcupine O-acyltransferase)
- BRAF (B-Raf proto-oncogene, serine/threonine kinase)
- ELK1 (ETS transcription factor ELK1)
- AXIN1 (axin 1)
- FOS (Fos proto-oncogene, AP-1 transcription factor subunit)
- MYC (MYC proto-oncogene, bHLH transcription factor)
- STAT3 (signal transducer and activator of transcription 3)

Gene list: PMC11292300__F4
The rationale for possible targeted therapies in CMTC (Pathway Figure Optical Character Recognition, )
Study: PMC11292300
Link: https://pfocr.wikipathways.org/figures/PMC11292300__F4.html
